Organism: Macaca mulatta
Source: Gene Ontology annotations
Aspect: biological process
Evidence codes: IBA biological aspect of ancestor; IEA electronic annotation

Genes annotated directly (3):
- ACVR2B (activin A receptor type 2B): involved in, IEA
- CELSR2 (cadherin EGF LAG seven-pass G-type receptor 2): involved in, IEA
- PCSK5 (proprotein convertase subtilisin/kexin type 5): involved in, IEA

Genes annotated directly: involved in, IBA (31):
A0A1D5QN46, A0A5F8A5A0, BHLHE40, BHLHE41, HELT, HES1, HES2, HES3, HES4, HES5, HES6, HES7, HEY1, HEY2, HEYL, HOXA3, HOXA4, HOXA5, HOXA6, HOXA7, HOXB4, HOXB5, HOXB6, HOXB7, HOXB9,
HOXC4, HOXC5, HOXC6, HOXC9, HOXD3, HOXD9

Further genes annotated to more specific terms (43):
- FOXC2 (forkhead box C2)
- TASOR (transcription activation suppressor)
- SHH (sonic hedgehog signaling molecule)
- LOC699676
- KDM2B (lysine demethylase 2B)
- LOC697008 (pyrroline-5-carboxylate reductase 2 pseudogene)
- NOG (noggin)
- ZIC3 (Zic family member 3)
- TIFAB (TIFA inhibitor)
- MESP1 (mesoderm posterior bHLH transcription factor 1)
- KRIT1 (KRIT1 ankyrin repeat containing)
- CRB2 (crumbs cell polarity complex component 2)
- TDRKH (tudor and KH domain containing)
- NEUROG1 (neurogenin 1)
- CDX1 (caudal type homeobox 1)
- FOXC1 (forkhead box C1)
- NKX3-1 (NK3 homeobox 1)
- CER1 (cerberus 1, DAN family BMP antagonist)
- TDRD1 (tudor domain containing 1)
- DDIT3 (DNA damage inducible transcript 3)
- LHX1 (LIM homeobox 1)
- TDRD7 (tudor domain containing 7)
- MESP2 (mesoderm posterior bHLH transcription factor 2)
- WNT5A (Wnt family member 5A)
- TDRD5 (tudor domain containing 5)
- PPP2R3A (protein phosphatase 2 regulatory subunit B''alpha)
- DLL1 (delta like canonical Notch ligand 1)
- TBXT (T-box transcription factor T)
- TBX18 (T-box transcription factor 18)
- PRICKLE1 (prickle planar cell polarity protein 1)
- ATP6AP2 (ATPase H+ transporting accessory protein 2)
- TBX3 (T-box transcription factor 3)
- CDX2 (caudal type homeobox 2)
- CDX4 (caudal type homeobox 4)
- FOXB1 (forkhead box B1)
- COBL (cordon-bleu WH2 repeat protein)
- SEMA3C (semaphorin 3C)
- PLXNA2 (plexin A2)
- TDRD6 (tudor domain containing 6)
- FZD5 (frizzled class receptor 5)
- SSBP3 (single stranded DNA binding protein 3)
- SIX2 (SIX homeobox 2)
- TAF10 (TATA-box binding protein associated factor 10)

GO term: anterior/posterior pattern specification
The regionalization process in which specific areas of cell differentiation are determined along the anterior-posterior axis. The anterior-posterior axis is defined by a line that runs from the head or mouth of an organism to the tail or opposite end of the organism.
Identifier: GO:0009952
Parent terms: is a regionalization
Child terms with annotated genes: somitogenesis (15); thorax and anterior abdomen determination (2); anterior/posterior axis specification (26); rostrocaudal neural tube patterning (3); neural plate anterior/posterior regionalization (3)
